Disease: brucellosis
Species: Homo sapiens
Database: Alliance of Genome Resources disease annotations
Description: A primary bacterial infectious disease that is caused by the bacteria of the genus Brucella, when humans come in contact with contaminated animals or animal products or ingestion of infected food products. The disease has symptom fever, has symptom sweat, has symptom headache, has symptom back pain, has symptom physical weakness, has symptom joint pain and has symptom fatigue.
Identifier: DOID:11077
Synonyms: brucelloses; Cyprus fever; Cyprus fevers; Malta fever; Maltese fever; pulmonary brucelloses
Parent terms: is a primary bacterial infectious disease; is a Gram-Negative Bacterial Infections
Evidence codes: IAGP association of genotype and phenotype; IEA electronic annotation; IEP expression pattern

Associated genes (4):
- CD163 (CD163 molecule): marker, IEP PMID:32069255
- CXCL8 (C-X-C motif chemokine ligand 8): implicated, IAGP PMID:24076593
- IFNG (interferon gamma): marker, IEP PMID:27916101
- PDE4A (phosphodiesterase 4A): marker via orthology, IEA based on Pde4a (Rno)
